Urination Disorders
Homo sapiens, Harmonizome dataset CTD Gene-Disease Associations

Link: http://ctdbase.org/detail.go?type=disease&acc=MESH:D014555
Set type: disease
Association: gene-disease associations by manual literature curation
Measurement: association by literature curation

Genes (290):
NPPA, TTPA, NOS1, TRPV4, FOS, ABCB1, CASP3, TNF, PRL, BAX, BCL2, SLC22A2, CAT, TP53, AVP, MAPK3, MAPK1, IL6, IL1B, RELA, EGR1, AKT1, GSTP1, TAC1, CTNNB1,
SLC22A1, CALCA, JUN, SOD2, MAPK14, POMC, CYP1A2, GSK3B, FAS, VEGFA, IL1A, CYP3A4, CYP2D6, NOS2, PTGS2, BDNF, TH, CCL2, NFKB1, PTGS1, DDIT3, UGT1A1, CASP9, CYP2C9, CREB1,
FASLG, NGFR, REN, MPO, SOD1, IFNG, CRH, NR3C1, IL10, DRD2, CDK2, CDKN1A, RB1, MAPK8, OXT, FGF2, CXCL8, CCL5, PARP1, STAT3, GAST, CASP8, CDK4, BCL2L1, CAMK4,
IGF1, CDKN1B, WIPI1, SLC22A5, CCND1, RELN, GPX1, VIM, CLU, MCL1, IL2, CYP1A1, TGFB1, MDM2, ABCG2, CASP7, HSPA1A, GADD45A, ICAM1, CDK5, HMOX1, PLA2G4A, IL4, CAMK2A, GAD2,
GH1, CCND3, SERPINA3, JUNB, GRIA2, INS, NPY, GDF15, BAD, MAOA, GJA1, MYC, MAP3K12, HOMER1, SPP1, TIMP1, NR1I2, GNAS, CYP2C8, EGR2, CASP1, S100A9, GFAP, SELL, HSPA5,
EGF, ALB, GRIA1, GABRA1, COMT, PENK, GSTM1, CALM2, APP, PCNA, ADRB1, NFKBIA, PPP1R1B, MAP2K1, SAT1, INHBE, ASNS, CYP3A5, SLC22A3, CD38, CYP2C19, EDN1, BAK1, DRD1, EIF4EBP1,
UGT2B7, CXCL5, SGK1, FMOD, KCNH2, PDE4B, AGT, ALDH1A1, GAD1, DUSP1, CYP2E1, DRD3, HMGCS1, ATF4, CSNK2A1, ID2, UGT1A8, ATM, EGFR, CDH1, LMNA, CXCL10, CCNB1, TAGLN, CASP12,
FOSB, VCAM1, PPP1R2, NQO1, PPARG, CYP1B1, ADORA1, PLP1, CREBBP, ATP6V1B2, ABCB11, CASP2, TANK, SERPINE1, ATP2A2, GRIN1, PRKCA, STMN1, STIP1, GAL, HTR2A, APAF1, EPO, NGF, ABCC1,
SLC2A1, PLCB1, MAP3K1, HSPA8, DUSP6, CFTR, CAPN2, CCK, MAP2K2, G6PD, ABCC3, EZR, CXCL1, STAT1, INHA, HTR2C, GPX3, EDNRB, MARCKS, CX3CL1, CEBPB, NOS3, TPI1, NUPR1, PVALB,
MMP9, TPD52, E2F1, UGT1A3, HSF1, FASN, LCN2, CTSB, TNFSF10, S100A4, TSHB, LHB, ADORA2A, C3, COL1A1, CD14, CCNE1, ALDOA, AP2B1, TIMP2, BID, DEPP1, B2M, NRP1, FOSL1,
HSP90AA1, GRIN2A, HSPE1, GNAI2, MMP14, NRG1, IL13, COBL, VIP, IL12B, FN1, TYMS, ABCB4, FDFT1, ADRB2, SLC17A6, PRNP, BIK, LDLR, FHL1, CDK1, CALR, UGT1A7, ACTA1, PRKCE,
GDPD3, RAD51, PRKCB, HTR1A, TYMP, NFE2L2, THBS1, BBC3, APEX1, TOP2A, TRAF3, MAPRE1, CHUK, APOB, NPPB
